Embryo Disintegration
Homo sapiens, Harmonizome dataset DisGeNET Gene-Phenotype Associations

Link: https://www.disgenet.org/browser/0/1/0/C1136082
Set type: phenotype
Association: gene-phenotype associations curated from genetic association studies
Measurement: genetic association by data aggregation from genome-wide association and other genetic association studies

Genes (7):
SLC31A1 GPX4 GRK2 UBE2N PARG LCMT1 LIF
